# mexiletine pharmacodynamics pathway

Organism: Homo sapiens
Source: Rat Genome Database Pathway Ontology annotations
Evidence codes: EXP inferred from experiment

The pathway of mexiletine-target interaction and of the biochemical or physiological responses to drug. The drug is a non-selective voltage-gated sodium channel blocker  antiarrhythmic agent. Genetic variations can cause differences in the response of the organism to the drug.

Genes annotated directly: EXP from SMPDB (60):
ABCC9 SNTB2 KCNJ11 CACNA1G SNTB1 KCNE2 KCNJ2 KCNE1 KCNK1 TNNT3 PRKACA ATP2A2 HCN4 ABCC8 ATP1A3 CACNA1C PLCB1 KCNJ4 AGTR1 CACNB1 RYR2 KCNJ5 TPM2 ATP1B3 CALM1
KCND3 TNNI1 KCNQ1 TNNI2 MYLK ATP1B2 ATP1B1 SNTA1 ADRB1 TNNT1 FXYD2 PRKAR1A ALG10B ATP1A2 KCNJ8 CHRM2 KCNH2 CACNA2D2 CACNA1H SCN5A ATP1A4 ITPR1 SLC8A1 ATP1B4 PLN
ATP1A1 TPM1 KCNJ3 KCNA5 TNNC1 TNNI3 DLG1 TNNC2 TNNT2 KCNIP2

Identifier: PW:0002339
Parent terms: is a mexiletine drug pathway
